# Cerebellar Ataxia

Organism: Homo sapiens
Source: DisGeNET, curated associations
Class: Disease or Syndrome

Associated genes (5):
- SYNE1 (spectrin repeat containing nuclear envelope protein 1): score 0.50; GENOMICS_ENGLAND; 1 papers
- SCN8A (sodium voltage-gated channel alpha subunit 8): score 0.35; CTD; 1 papers
- SNX14 (sorting nexin 14): score 0.34; CTD; 1 papers
- RFC1 (replication factor C subunit 1): score 0.33; CTD; 1 papers
- RPL27A (ribosomal protein L27a): score 0.30; CTD; 1 papers

UMLS: C0007758
